Gene-disease associations from all sources, text mining included, DisGeNET
Organism: Homo sapiens
Each line gives the genes, then the name.

S100A1, S100B -> Polyp of cecum
APC, SMAD4, PTGS2, TP53 -> Polyp of duodenum
ADCYAP1 -> Polyp of gallbladder
S100A8, EZR, SEC14L2 -> Polyp of larynx
SPINK1 -> Polyp of sigmoid colon
SMAD4, PDGFRA -> Polyp of small intestine
ESR1, ESR2 -> Polyp of vagina
CHEK1, H2AX, TP53, FZR1 -> Polyploidy
ALK, APC, PLA2G2A, TP53 -> Polyposis Of Gastric Fundus Without Polyposis Coli
BMPR1A -> Polyposis Syndrome, Hereditary Mixed, 2
PDGFRA -> Polyps, Multiple And Recurrent Inflammatory Fibroid, Gastrointestinal
ALB -> Polyradiculitis
IGFALS, PDCD1, SOD1 -> Polyradiculopathy
MEFV, TNF, MUC16 -> Polyserositis
CNR1, DRD2, COMT, NRCAM -> Polysubstance abuse
CNR1 -> Polysubstance dependence
NEK1 -> Polysyndactyly of hallux
AVP, AVPR2, APLN, FGF21 -> Polyuria-polydipsia syndrome
TAB2 -> Polyvalvular heart disease syndrome
GAA -> Pompe's disease adult onset
IFNG, TLR5 -> Pontiac Fever
CDK4, CDK6, CDKN2A, PPM1D -> Pontine Tumors
TSEN54, TSEN34, TSEN2, MKRN2OS -> Pontocerebellar Hypoplasia Type 2A
TSEN2, MKRN2OS -> Pontocerebellar Hypoplasia Type 2B
TSEN34 -> Pontocerebellar Hypoplasia Type 2C
RARS2, DARS1, RARS1, TFPI, DARS2 -> Pontocerebellar Hypoplasia Type 6
ERF, POLG, HERC2, TREX1, TWNK -> Poor concentration
SLC6A8, RNF168 -> Poor hand-eye coordination
HRAS -> Poor respiratory effort
PSEN1, SCN1A, STIM1, VCAM1, STIM2 -> Poor short-term memory
PRNP, TBC1D24 -> Poor visual behavior for age
CGA, MNX1, COX2, PTGS2, MTCO2P12 -> Poorly Differentiated Hepatocellular Carcinoma
CRYGD, NOS1, NOS2, SNAI2, CD274 -> Poorly cohesive carcinoma
SOX9 -> Poorly ossified cervical vertebrae
FLNB -> Poorly ossified vertebrae
COL4A1, COL4A2 -> Porencephaly, Type 1, Autosomal Dominant
MVK -> Porokeratosis, Disseminated Superficial Actinic, 3
MVD, PMVK, MVK -> Porokeratosis, Linear
POROK4 -> Porokeratosis, Palmoplantar
GJB2 -> Porokeratotic eccrine ostial and dermal duct nevus
